# GOBP_NEGATIVE_REGULATION_OF_MEIOTIC_CELL_CYCLE

Organism: Homo sapiens
Source: MSigDB 2026.2.Hs, GO biological process

negative regulation of meiotic cell cycle

Members (17):
- CHFR (checkpoint with forkhead and ring finger domains)
- DMRT1 (doublesex and mab-3 related transcription factor 1)
- DUSP1 (dual specificity phosphatase 1)
- FBXO43 (F-box protein 43)
- FBXO5 (F-box protein 5)
- HORMAD1 (HORMA domain containing 1)
- HORMAD2 (HORMA domain containing 2)
- MOS (MOS proto-oncogene, serine/threonine kinase)
- NANOS2 (nanos C2HC-type zinc finger 2)
- NPPC (natriuretic peptide C)
- PDIK1L (PDLIM1 interacting kinase 1 like)
- PKMYT1 (protein kinase, membrane associated tyrosine/threonine 1)
- RAD1 (RAD1 checkpoint DNA exonuclease)
- STK35 (serine/threonine kinase 35)
- TRIP13 (thyroid hormone receptor interactor 13)
- TTK (TTK protein kinase)
- ZWINT (ZW10 interacting kinetochore protein)

Exact source: GO:0051447
